Organism: Homo sapiens
Source: Harmonizome dataset HPA Tissue Protein Expression Profiles (part 1 of 2)
Set type: tissue
Association: protein-tissue associations by differential expression of protein across tissues
Measurement: protein expression by immunohistochemistry

High expression (3939):
C8orf33, C8orf58, ANKRD17, GUCA1C, PADI2, G0S2, HERC2, ANO8, PSMD4, IL18RAP, C3orf36, LGALS9B, GPR142, RTL9, LINC01565, EHF, SLC25A26, SCFD1, NUP62, DIPK2B, SPATA32, UBE2E2, POLE2, UBQLNL, PRG4,
TMEM59L, SPCS1, ATP10A, MVD, IVNS1ABP, SDC3, C8orf48, NBEAL1, EIF4G3, SLC38A5, TBC1D9B, EFCAB13, FIGNL1, POU2F1, FRMD8, RPL18, IL20RB, ZC3H8, LGALS9, SLAMF9, MUCL1, KLHL22, CHDH, C19orf38, SNAP29,
ATP1B4, SS18, GFRA1, MICAL2, NGEF, PTPDC1, GPT, SLC35A3, RAB27A, AARS1, MAPK8, TMEM190, IFI44, GLRX3, ZNF860, TOGARAM1, NUP58, RHEB, FTSJ3, NUDT15, LRP6, USO1, ZNF276, ETHE1, ADCY4,
STXBP3, STPG3, MIA3, SIRAL1, SAMD13, PPP1R15B, TUT7, ITGA6, MTR, PJA2, SIGLEC7, TK1, SEC61G, TMEM132E-DT, CDC7, SGK2, PCDH1, LEMD1, UBE2T, ADPGK, PANK2, MAP3K21, FAAP20, ARHGAP44, SNRPD1,
FNDC11, NT5C1B, NT5C1B-RDH14, TENT4B, MTBP, C19orf73, TMEM51, HIGD1A, RFX1, ZNF114, SLC4A3, ACBD5, WDFY4, FAM199X, SPPL2A, MROH2B, MFSD2B, POLR2C, YJU2, FRK, TOR1AIP2, DAP3, MCRIP2, VSTM2A, TMEM41A,
KIF1C, PDE6D, GALNT14, DUSP16, ELOVL7, RPUSD2, TRAPPC4, RNF157, XPOT, FAS, INSL5, ZNF704, ST6GALNAC6, CRADD, KASH5, LINC02897, UMPS, BRAF, PWP2, ZNF655, RNF11, ELP4, DDHD2, LINC02872, DTX4,
DMXL1, AMACR, BRD10, OGFR, TRIB3, NRXN3, RNF40, NEK5, FXYD3, OR51G1, COPS9, GATAD1, ZFP42, UBAP2, CA13, MRPS24, ELOF1, LRMDA, PLAU, BCL2L15, NDEL1, MGME1, CORO1B, HOOK1, TMPRSS11F,
PUM1, CDH7, PIGA, RABAC1, SPATC1, MUC12, PSMA6, SLC6A5, LCMT2, GORAB, DDC, CCDC185, HFE, EPN1, GSX1, SDHAF3, TECPR1, OGFOD3, KIFC1, DPY19L1, POLR2D, GUCY1A1, LY75, CHCHD10, KRABD3,
DIAPH2, NXPE1, LOXL1, SLC23A2, MAS1, MAP2K6, PPY, TGFB3, RIC8A, PICK1, GNE, YLPM1, SATB2, KCNE4, MIOS, TFAP4, TOB2, CIMAP3, QRICH2, LAMB4, PTP4A2, COL22A1, ADCY9, TUSC1, LOC102723848,
CNKSR3, PYCARD, ZNF329, CA4, PFKFB2, KCNIP1, IPMK, NUAK2, FLJ32790, BLTP2, UBL3, PRR30, MAP6D1, TRMT9B, FAM231C, FAM177A1, FZD2, INF2, C10orf55, SPART, IRAK1BP1, SBDS, RBFA, H2AZ2, SUFU,
ACAT2, KCNE5, SULT1A1, NME3, TARS1, NXPE2, DNMBP, MIGA1, GCK, DUSP1, VN1R4, KRTAP15-1, RFX6, SULT1A3, CASZ1, ABCC10, REXO1, ELF3, DDX17, SPECC1, MAST3, SLC6A15, TXNDC12, TFPI, ZBED3,
NOD2, MS4A7, MET, FN3K, PIK3R5, OTOL1, PNMA2, GFPT2, LPAR5, KATNAL1, USH1C, SMG8, SHMT2, FAM222A, OR51E1, CDX1, TBX22, CRACR2A, ECT2L, CD2BP2, USE1, EIF4EBP1, PTPN18, TNIK, HCN3,
RBMS1, LURAP1, OR4M1, PTPN3, IL37, SURF1, ZNF501, SLC1A5, CA14, RPL7, NOTCH2, NPTXR, DEFB112, CASK, COXFA4L3, GLDN, DESI2, SORBS1, B4GALNT4, CD164, CCDC112, OR6K3, RACK1, TPH1, ICE2,
ARL6, DDX47, AADAT, HGF, TSPAN19, CILK1, B3GNT3, LUZP2, PPP1R12A, BLOC1S2, HAPLN4, SLC45A1, NAA10, CALY, DACT3, CUL4B, CDH26, SETD3, GABRA2, CES3, MYO1C, SEMA3D, NMI, ITPR2, VWCE,
LINGO4, CAP1, MINAR2, ELL, RANBP1, IQUB, ZNF124, DZANK1, LOC100996542, HOXB13, MIB2, LGALS3, KPNA1, AVEN, AEN, MUC13, FBXW12, C20orf96, TJP3, DEPDC1B, CDCA3, MCEE, CACNG4, VWDE, ZG16,
ZKSCAN7, TMEM74B, LSR, PYCR2, PGAP6, NPVF, ACAP3, CFAP161, NME2, SHC2, SLITRK2, RTN4R, SMCO2, MIR637, LCE6A, SERPINE3, TOR3A, PPHLN1, COL14A1, KCNG2, MLIP, C1QTNF12, MUCL3, TEAD3, IL24,
SAR1B, STOX2, BBC3, WASF1, TCTN3, GTPBP2, NOSIP, CHMP4B, DHX58, B3GNT2, CCL2, RSKR, LPCAT1, BAIAP2L2, HNRNPUL2, TBC1D32, GAPT, BORCS8, ATP1A4, PLEKHA2, CDX2, POLG2, GMIP, FAM231A, ZNF587B,
ZNF418, ZNF552, ZNF814, ZNF587, PEPD, SMPD3, LFNG, MSANTD1, DRD2, NPB, CTBP2, OR2T10, FAU, MARK2, GRIN1, TARBP1, PINLYP, CHAT, TTLL7, EPB42, ANKRD7, GNAS, PSG8, PSG9, PSG6,
PSG4, PSG5, PSG3, PSG1, FERMT2, NTMT2, ZNF219, WDR48, NOP53, DIDO1, ARL4D, PRDX5, OR9K2, EXOC6, FAM110A, RPS6KA1, SLC2A12, EFNA4, PLEKHG7, C1orf210, DDX60L, ZBTB11, ING5, STXBP6, PLEKHA1,
PDE12, GRID2, ACER1, ZNF527, KIAA1958, GPBP1L1, FGFBP3, KCNMB3, QSOX1, ADAP1, PEX5L, SCYL2, MTX1, MBD2, ESPN, PLA1A, TRAF7, DTWD2, NUDT6, KDM4D, EPHB2, TRPM4, ABRAXAS1, LYPD2, HTR1A,
TAS2R38, TSPAN8, FAM162A, AOC2, GOLGA3, ZC3H3, GLIPR2, DCTN5, MMS19, UBFD1, ENY2, FAM111B, MAN2A1, EARS2, SLC25A45, HTR4, MARK3, ATP13A4, LETM1, GAK, IL3RA, HMGA1, MSL1, SELENOS, UBA5,
OSBPL5, FERMT1, VPS53, TBC1D22B, MRGPRX2, NIFK, BUD31, METAP1, KRAS, AGAP2, P2RX4, PLXND1, ASCC1, MRPL9, SLC9A4, ZDHHC4, LOXHD1, GPR152, PNKD, IRX3, PDXDC1, ARHGAP39, TMEM72, NSA2, TPK1,
CEACAM8, TMED6, NKAIN2, NAT16, LOC101927144, PDZD8, GPR45, FLJ22184, RRS1, PYY, CLCA1, GPA33, PLCB3, EDARADD, ELL3, ENTPD5, NOX4, CASP6, C2orf69, PCYT2, GGA3, CASP7, MTM1, CCDC85C, CLDN4,
GSKIP, PSMB11, ALMS1, DGAT1, SDC4, FOXRED1, PDE4DIP, PEX3, RBM28, ERICH4, C22orf15, HTR5A-AS1, CLCN7, PPFIA2, CDH18, TIMP4, ALG14, PRDM10, LRIT2, GCOM1, MYZAP, ABHD8, CYTH2, ZNF677, SOFU1,
RABEP2, TRIM17, PDSS1, ZBTB40, PXDNL, DGCR6, DGCR6L, OOEP, OSTF1, TYSND1, PEX10, RHOT2, PACSIN2, TMEM207, MFF, OLFM1, N4BP2L1, PRSS48, CPED1, SELENBP1, TOX, SQOR, SLF1, ANAPC10, PCF11,
POPDC3, GDAP2, ACBD7, SMAD4, NSMCE4A, MRPL57, CKMT1A, CKMT1B, C5orf63, ARFGAP3, PPP1R3E, HS3ST2, ZNF774, KLHL24, ZNF248, RPS29, C10orf67, SLC6A19, OR2M4, NDUFAF6, PPIA, TCF23, ZNF326, TSPAN1, TRAM1L1,
RBM15, C19orf33, NACC2, UGT2B17, UGT2B11, UGT2B15, UGT2A3, UGT2A2, UGT2B28, LOC101929773, UGT2B7, SNORA67, CHD7, ZFAND5, PPIH, ANKRD29, ADD1, PKD2L1, PUF60, RUFY1, CNNM4, VTI1A, PIGX, KLF6, PPP6R1,
PEDS1, NANOGNB, MPLKIP, HECW2, ZNF547, KAT14, PPP1R15A, CTCFL, RRM1, IST1, TPI1, MRPS2, GARRE1, GOLGA1, KCTD9, ZCCHC10, IGFBP6, COQ10B, ADGRE5, OPALIN, HOXC13, CLN6, MICAL3, LINC01590, SMIM8,
ELP1, OPRD1, CDC42SE2, SLC2A10, AGPAT4, TOMM5, DUSP19, TMPRSS11B, ZBED2, UNC5D, LBP, HOXD12, ARMC6, APOOL, TCP10L3, TP53INP2, APOBR, SMCHD1, TMEM45B, R3HCC1, MTARC1, CALCR, PTAFR, MEP1A, DTX3,
PAGE4, SOAT2, ZNF546, CFAP58, OLFM2, IFI44L, UBE2J2, OR4B1, PARG, XAF1, ZNF358, KLRG1, ABLIM3, NOTCH3, GPC3, DHX15, POF1B, NAPRT, ZNF391, ZNF564, NOVA1, CCN2, TOMM20L, NEK1, LRFN1,
MNAT1, ADGRB3, ZNF385D, SHROOM4, PANK1, PANK3, SEC14L3, SDF4, VWC2, CRYBG2, NCAM2, LINC01164, PHC1, IL12B, KRTAP2-3, KRTAP2-2, KRTAP2-1, KRTAP2-4, SEMA4G, HTATIP2, FBN3, ITGB4, STRN, TRIO, HMCN2,
USP17L21, USP17L22, USP17L20, USP17L2, USP17L5, USP17L24, USP17L19, USP17L17, USP17L15, USP17L13, USP17L12, USP17L11, USP17L10, USP17L18, PIN4, TAPBPL, PCSK1, FAR2, BCO1, ARL16, DRC10, BZW2, IL5RA, DCUN1D1, CCDC71,
DYRK4, EGFL6, UBE2U, SLITRK5, FABP1, ZNF835, SUGT1, SFXN5, LAPTM5, DNAJC16, ATP13A1, SEMA4B, EMILIN3, TASL, PCDHGA1, GRPEL2, SYNJ2, NRBP2, USP24, F11R, ZNF682, SIGIRR, CMC1, PAPOLB, C17orf67,
TMTC3, WNT2, HOOK2, WNT11, AOAH, TMEM87B, RREB1, PPAN, RPS5, CDH17, PCBP2, KITLG, MINPP1, ZNF644, RABGGTB, PCOLCE2, SCLT1, LHFPL7, RIPK1, VPS37B, CNOT1, RTBDN, BRINP3, EHBP1L1, GSDMB,
AHCTF1, SPRY2, ATP5F1D, URB1-DT, COL9A2, RHOBTB2, UGP2, PSMB10, WDR24, CHST3, FOXO1, MINK1, SOCS1, LRTM3, ANKRD27, SPP1, DNTTIP2, B3GNT7, CFAP97D1, SIMC1, NEK10, SCARF2, PCDH7, ZYG11B, VBP1,
TEC, ITIH6, RFC2, EEIG2, SIX2, TRIM41, OR4P4, AZIN1, MMP16, TDRD12, DUSP29, TMEM151A, CCDC170, CDH20, KIAA2013, SOBP, LOC100996342, ABHD18, PLEKHS1, NPNT, ADGRG1, FIRRM, CPT1A, LYPLA1, CPD,
TRIML2, CFI, SELENOV, SLC15A5, ATP8B2, ARID5B, KIAA1549L, LGALS4, CTHRC1, ZNF672, RHBDF2, ZNF222, HACD2, C11ORF48, TBC1D2, SLC7A1, FOSL1, CBX4, FCHO2, RPS6KC1, B3GALNT2, ZMAT2, FPR2, TMEM221, NECTIN1,
ATP8A1, MYO1B, ACAA2, LTK, CEP295NL, ZSCAN5B, CFAP47, CMTM8, WIPF2, IL5, LRATD1, SLC7A10, PACC1, GPR22, CREB3L3, LRRC4B, PCSK6, CARMIL1, SNTA1, EIF4EBP3, CNTN1, GRN, IQGAP2, NASP, C20orf144,
LPAR4, MEGF6, VIL1, FYTTD1, JCHAIN, F7, ZNF541, PLPP2, ADAMTS18, SST, ETFA, STX19, ZFP57, DHRS12, TAF9B, DDX54, VEGFD, BAZ1A, PIGZ, ZFYVE26, TRIM42, NCKAP1, UNC45A, LRRC1, SYT10,
CEPT1, LRRK1, MAPKAPK5, EPHA8, INPP5K, CRKL, MRPL13, GRAPL, TMEM154, NOP2, SKIC3, ADAM30, GNAQ, MARCHF8, RPL17, POC1A, FKTN, MAGEB16, SHISAL2A, CASP4, KLF7, DEFB115, LPAR6, PLAAT1, CA12,
CDCA5, CPT2, ZNF285, KRT20, CCDC43, TBX15, METTL18, GABRB1, STARD9, RAG2, MRPS18C, NAA16, BIVM-ERCC5, DPM3, RGL4, HPN, FOXK2, ANAPC2, PPIC, MGST2, CCDC18, MED11, SLC60A2, TM6SF1, LINC03040,
TMEM108, RAB15, TSKS, MACO1, C5orf22, ATG3, SYCE1L, RNF186, FBXO31, ERCC5, OR6B1, SUN5, MISP, NPAP1, RIPOR1, PLOD1, PGAP2, LOC644070, VAV2, GLP2R, GPN3, NRN1L, AFG2A, TNMD, IL15RA,
FADD, CASD1, GPATCH4, RBPMS2, SCARA5, WNT9A, LYG2, MIB1, PCK1, SCGN, NUDCD2, ZNRF3, COL2A1, EIF4ENIF1, TXNRD3, SULT1B1, CDC25B, RNF166, PLPPR2, DGUOK, ASPH, WEE2, NISCH, ZNF784, PMPCB,
USP43, ZNF462, NBPF4, NBPF6, KCNQ1, MPHOSPH10, LRRC42, CDHR5, LRRC32, ZDHHC2, LEFTY1, CLIC1, CEP63, FGD4, NOTCH1, MOK, RRP8, DEFB107A, AP4B1, PYGB, MAFG, METTL21A, SETD5, SLC44A5, PRORP,
TIAM2, NETO2, COX4I1, MYT1L, GBE1, NDUFC1, SHROOM2, HNRNPR, GFI1, SGK1, C16orf95, PRSS12, ARPIN, LXN, SDR16C5, TP53I11, SLC28A3, BCL2L14, SHISA7, CHCHD1, TXNRD1, HMOX2, CMTM1, COG4, CYFIP2,
AGR3, ARHGEF6, WNT2B, AGMAT, LOC102724038, LOC285095, GPR15LG, CLEC2D, APCDD1, XKR6, CCDC66, NPY4R, SYN3, TJP2, OTOP3, CASP3, ENTPD8, LARP6, DNAH6, FAT3, EMC6, SPMIP3, PCNX3, ZC3H12B, GORASP1,
LOC388210, AKAP19, ZNF512B, IFI6, LOXL2, TNFRSF13B, PLCL1, MRPL36, ASTN2, WNT8A, DENND4C, CDHR2, ARL2, HENMT1, SPINK4, C19orf18, TAF7L, DCLK2, SLC37A1, ATP7B, GTPBP1, DTHD1, GNG11, LEFTY2, DCAKD,
CCN1, EIF2B5, MBLAC2, IQCC, PACRGL, RAB11FIP4, RRM2, TMEM87A, DCST1, SACK1D, PCSK1N, CPNE5, MRPS14, PDXK, RWDD3, CEACAM6, WFDC3, SLC18A2, TFF3, ABCC12, ARID4A, CHST2, KRT75, KIF6, LRRIQ1,
SPC25, KPNA5, SOX6, LOC101930059, MORN5, ADAMTSL2, VRTN, GARNL3, NEBL, AXL, MTMR4, CPA5, JMJD4, MRPS30, IQCK, KNSTRN, SORL1, RIIAD1, ABR, CEP85, NACC1, PRUNE1, FOXO3, RSRP1, FZD8,
DBF4B, PTCD3, SMC4, LMBRD2, ZNF383, MRPL21, PSORS1C1, CLCN2, CD151, NLRP8, NXPE4, ZMYND11, CPSF3, HSD11B2, DENND5A, HMGCS1, SUSD1, SECISBP2, PRSS42P, ARL4C, WNK2, FCRL4, TMEM244, ACACB, TNKS,
NDUFB3, PPP5C, TIMM50, EDAR, MIDEAS, ZNF791, SLC9C1, EMC8, NAIP, KLB, SOX2, ERG, PCK2, GNA14, GNA11, AKIRIN1, MCM2, METTL17, LGI3, EEF1A2, SSH1, ARHGEF9, HSPH1, MID1IP1, SMG1,
TTC19, GAREM1, EIF4B, EPN3, ADCY10, CHADL, RASSF9, TBR1, PCDH17, MRPS15, OSBPL11, PBK, EFCAB5, GNA13, NHLRC2, NF2, CXCR6, IZUMO2, RAPGEFL1, BDKRB1, LASP1, PLA2G12A, DSC2, FASTKD4, OR10J3,
MUC1, TMEM119, SCN9A, SECTM1, DDX6, BRINP2, USP14, DISC1, ZNF626, IRAK4, VCF1, CEACAM5, SCRIB, UGDH, RFESD, RPP38, CCKAR, PCDH8, LIPH, TRPC6, VPS11, UFSP1, MIR1-1HG, GPR32, WIPF3,
ZNF76, SPACA9, DBI, DUOXA2, LRRC26, USP53, H4C3, H4C12, H4C8, PPP1R3D, MFSD6, SCIN, TRAIP, ANAPC13, ADGRG7, SOS2, TGIF1, GGCT, ZNF268, MRPL39, SEMA3F, AZU1, PRMT5, PFKFB3, PCDHB3,
TNFRSF9, AUTS2, PDCD5, PROSER3, ACY3, ZNF324B, IL22RA1, C18orf63, SLC25A38, MALRD1, YBX3, NAPEPLD, SLBP, PIK3C2B, PRPF40A, EIF3F, RABIF, CRACD, RFPL4B, NSUN3, GOLM1, LRAT, MUC5B, ST8SIA6, ECHDC3,
GHITM, TMEM182, GALK1, PRKAA1, FBXO10, TAC3, SPESP1, SAPCD2, FRMD4B, AARSD1, RNF10, LRRC38, AGBL1, OTOP2, ATP2A3, CAMK1G, PTGIS, CHRNA1, ASH2L, GDAP1, PIGK, PSMA3, MINDY1, ZNF484, SLC22A11,
BRD2, FAM131C, HOXA1, ZBTB42, SYP, CCDC30, RAB3C, DMRT3, ARHGEF16, RAB31, FHIP1A, FSD1L, ACSM2A, ACSM2B, BTN3A1, TNFRSF6B, UBALD1, GPR183, UNKL, RPAIN, KLC2, LRRC3, LHFPL5, NAP1L5, TTLL13,
GCN1, PDZD11, ATXN7L3, STAU2, BBIP1, AKAP9, RALGPS2, UBE2QL1, KNL1, MACIR, REST, PCIF1, CHST10, COPB1, IGFBP3, FOXF1, LRRC40, ZP4, C21orf91, PPARG, FYCO1, PTGES2-DT, GNL3, ARMCX6, SDC1,
CHGB, EXOSC8, CHRNA7, INSYN2B, TAF6, TTC9B, DDB1, PRAC1, MRPL15, KRIT1, ALAS1, PIK3R4, PLCG1, ZNF438, RNF170, RPS6KB2, AS3MT, ARSK, CCNL1, TEX15, PDIK1L, STK35, SMDT1, ZKSCAN2, PAQR6,
RGS5, CLGN, TNRC6A, RAB9B, RNF212, C1orf226, ZFP36, KDM1B, ZNF277, SMIM7, ODAD3, PRSS45P, MPV17L, PRRC2C, CLIP2, IL1R2, AGBL3, GLCCI1, USB1, LMNTD2, CLDN12, TLE3, KLHL6, MARF1, ACSM1,
CCDC182, EDRF1, ZNF410, CDR2L, PSD2, LRFN5, ST6GALNAC1, CNR2, KRT222, EMID1, CDH8, PRELID1, CCND2, BSG, IQCJ, ARHGAP11A, PI4K2B, ZNF417, CEP290, TTC7A, LOC102725513, FAM131B, SOD3, SNX25, SPEG,
UEVLD, ZNF585A, ZNF585B, IP6K1, SPATA6L, TMEM60, THAP7, TMEM106C, SPEF1, TNFRSF10A, TMX3, IMPDH2, CKLF-CMTM1, ARHGAP26, RASL12, KTI12, RPS16, LRRC74A, MYBL1, KLF4, MAGEA10, CCDC106, THOP1, PGK2, FGD2,
PRR15, OR2B11, KLHL7, RAB19, ATP11C, LMAN2L, ANKRD10, FBXW5, ATF5, CDC42SE1, HLA-DOB, ZNF581, VPS26A, HAX1, HACD1, KCTD10, NRK, VASH2, TPCN2, TIPIN, CRAMP1, CADM4, EPHA6, PAPLN, RAP1GAP,
GAB4, TMIGD2, SRRM4, APOL1, PLET1, ELP3, TIMM9, NT5DC2, MT1A, TNK2, GLOD5, DPEP2, SLX4IP, TLDC2, ETNK2, PAQR9, CASP16P, KCTD19, TMC1, GATAD2A, CAND2, CARD6, KLHL26, VPS35L, ZNF638,
RPLP0, GPR176, ADAMTS15, PHF20L1, PTPMT1, ZNF622, STEAP2, TSLIG3A, SPINK9, TGIF2LY, PTPRJ, TPP2, PARM1, PPP1R35, DCAF13, PBOV1, DLGAP2, CIMIP4, HMGCL, WDHD1, TBC1D26, SMYD2, NOL8, ABHD11, COQ3,
WDR19, LOC102723650, EBP, RPN2, CDK2, CCDC172, PUM2, MRPL44, CBR4, GALNT13, DSCR4, PGS1, MCCD1, VSTM5, COA4, SHROOM3, HMMR, OR2K2, LNX2, SVEP1, C18orf54, NUCB1, TNFRSF8, SPSB3, B3GALT4,
KBTBD12, REDIC1, MUC4, FOCAD, DHH, C1QTNF4, CPSF4L, ATRNL1, IL12RB2, FMC1, HOATZ, CNR1, SF3B5, TMEM47, NME6, CLMP, MDN1, IGFALS, BTBD3, LINC01098, DNAJC21, SAMD12, WFDC8, CHRDL2, AAR2,
ASMTL, CLMN, CDC42EP1, LYSMD2, UGCG, SYNGR2, ENSA, RET, CLCN3, JUP, ASZ1, TTC38, PSTK, TMEM229A, BAAT, C11orf52, PKP3, DHX34, VPS29, CHMP2A, C10orf71, SACM1L, EIF4G2, CLBA1, TBC1D1,
MGRN1, HMGCS2, HMGXB4, PTGES3L-AARSD1, MYO1E, ANO4, CHAF1A, KRTAP9-8, KRTAP9-9, KRTAP9-2, KRTAP9-3, KRTAP9-4, KRTAP9-6, KRTAP9-7, ZNF496, VILL, PCCA, VPS35, TBL3, KBTBD7, IL40, TMEM156, FAHD1, RBM47, ABCC3,
HHLA1, RPL19, GPR158, PLXNB1, DCK, ZNF813, KCNN3, GFM1, SLC22A16, H1-5, NHP2, NR2C2, EXD1, KCNK17, ZDHHC7, FERD3L, IFT46, SASS6, HNF4A, GNPAT, MOB1A, MOB1B, TRIM37, RWDD4, OR6P1,
DBNDD2, CLEC14A, NUFIP1, IFT140, PSMB1, DNAAF11, RMDN1, SLC14A1, ZNF619, KRT74, REN, PKD1L1, MLXIP, USP28, METTL26, GBGT1, UBALD2, ELAPOR1, CCDC15, ABHD1, SYNE2, MCL1, SMCO4, COMMD2, YIPF4,
LIX1, CTU1, ZNF697, SACK1B, FHIP2A, ZFYVE9, GOLGA6L2, ZYG11A, LOC101928881, CWC15, HSPD1, DNAJC27, DYNC1I2, MAPRE2, DENND11, ELF2, SLC12A2, FBXO8, SLC6A3, WDR88, S100A14, TRMT13, AKAIN1, XPNPEP1, VSTM1,
NUP214, ZNF142, ZNF713, FMO5, ZNF749, NOM1, SERPINB5, INPP5A, SCUBE2, GUCA1B, LRRC69, LRRC17, MINDY3, STX17, SMARCAL1, PMVK, KHDC4, LMNTD1, PKNOX1, RNF25, OARD1, TREM2, LCN15, OGN, FFAR3,
CCPG1, STX4, FHL5, C22orf23, RGCC, CTPS2, GSG1, GET3, ZNF577, GMDS, RPS6KA2, TIMELESS, DIS3, NOSTRIN, UHRF2, NPIPB8, PXYLP1, GIMAP1, PNPLA5, ZFPL1, NPIPB15, ALPK2, SP6, CLDN5, CCDC121,
PDS5B, PDE3A, SULF2, ITGB5, AXDND1, GRAMD1A, SPMIP8, ITPK1, LOC100652824, DNAJC18, TMEM201, ABCB4, GPBAR1, SOS1, YWHAQ, DNAAF6, TP53I3, ZNF90, RAC1, DMRTA1, NDUFA7, RSPRY1, PLA2G12B, CKB, LINC02089,
CEBPG, SLC25A36, KATNBL1, RHOA, CDK2AP2, STK24, LOC101929926, INSC, SLC25A23, ELAVL2, GTPBP10, ZNF432, DECR1, ACSL5, NOL4L, BIVM, PRPF38B, ARHGEF2, CRNKL1, MS4A5, MRAP, LSM10, COPZ1, FAM161A, HAUS6,
PTPRF, GPBP1, GPR83, CCDC144NL, ACSM6, ABCC9, TNRC6C, NDUFA1, SLC9A8, TMX1, MPND, RAPSN, RBM7, RMI2, KIF5A, CD46, GCSAML, OSR2, OR6C6, ANKRD46, CSNK1G2, ARFGAP2, SRSF12, NRDC, TCEAL2,
CIMAP1A, MIS18BP1, HPRT1, C1orf141, KCNJ16, FAAP100, IRAK2, STX1A, MCM5, HIGD2A, CERCAM, ICOS, RABL6, ADAT3, MAB21L4, PWWP2A, DHRS7B, MRPL22, ZNF502, NREP, SERHL2, RHEBL1, SLC36A1, ZSWIM8, GRIK1,
MITD1, NANOS2, MYO5A, TGFA, ZNF780A, ZNF780B, TMEM168, CSRP1, CSRP2, SPTLC2, CAPN6, SUDS3, TRMT1L, ODAD1, TMEM44, KRTAP24-1, MAML3, GBA2, ZNF71, NLGN3, TCIRG1, KDELR1, MROH2A, ZNFX1, FAM131A,
DCAF12L1, IFNE, ANKRD24, PDSS2, LYPD5, NUFIP2, TMEM130, BSND, FKBP9, KRCC1, XG, SP100, RBM12B, HAUS2, VPREB1, CCIN, C9orf40, KCNAB1, FAM222B, BCAS1, TTC39A, NHERF2, GRK6, ACVR1B, CTTN,
LEKR1, CD1B, NUSAP1, ZBTB37, STARD8, ASAP2, MARCHF4, TRAK1, ZNF227, MID1, TIMMDC1, SLC27A4, ZNF669, RNF121, NBAS, BAIAP2L1, RCOR2, MYO3A, FBXL22, NEU4, CBX8, PPME1, HERC5, TMEM8B, ERICH2,
PCBD1, AURKAIP1, RIPPLY2, RPS12, KCNK6, YBX1, MMP26, ABHD5, PHEX, SKA3, FRMD7, SLC7A6, FAM110C, MMUT, ATP8B1, CASP8, UTP14A, BOLA1, BEX4, M1AP, SPICE1, DPYSL4, EML2, MCM7, JSRP1,
ANKRD30A, IFNAR2, SPRYD4, ZNF256, FBXO45, OLFML2B, CDK14, STRN4, PDE8B, MAGEA11, SHANK2, CHCHD7, ATN1, LRP12, TFB2M, IL36RN, LGI2, ZSWIM4, DHPS, C1QTNF1, HIKESHI, ZNF778, BLTP3B, OR51M1, STAP1

Gene list: rectum
The terminal part of the intestine from the sigmoid flexure to the anus. (BRENDA Tissue and Enzyme Source Ontology, BTO_0001158)
